Organism: Homo sapiens
Source: Human Phenotype Ontology gene annotations

Genes with this phenotype in their diseases (1):
- TRPV4 (transient receptor potential cation channel subfamily V member 4): autosomal dominant distal hereditary motor neuronopathy 8 (OMIM:600175); Autosomal dominant congenital benign spinal muscular atrophy (ORPHA:1216, very frequent)

Phenotype: Nonprogressive muscular atrophy
Muscular atrophy that does not display a progression in severity with time.
Identifier: HP:0008964
Parent terms: is a Skeletal muscle atrophy
